CM10
Homo sapiens, Probes & Drugs

Targets (14):
- ALDH1A1 (aldehyde dehydrogenase 1 family member A1): biochemical pActivity 4.4
- ALOX15 (arachidonate 15-lipoxygenase): biochemical pActivity 4.8
- AMPC: biochemical pActivity 5.3
- ATM (ATM serine/threonine kinase): biochemical pActivity 5.4
- HTT (huntingtin): biochemical pActivity 4.85
- KMT2A (lysine methyltransferase 2A): biochemical pActivity 4.85
- LEF: biochemical pActivity 4.9
- MAPT (microtubule associated protein tau): biochemical pActivity 4.85
- MEN1 (menin 1): biochemical pActivity 4.85
- NPSR1 (neuropeptide S receptor 1): biochemical pActivity 5.0
- PKM (pyruvate kinase M1/2): biochemical pActivity 4.55
- POLB (DNA polymerase beta): biochemical pActivity 4.05
- RORC (RAR related orphan receptor C): biochemical pActivity 4.45
- USP2 (ubiquitin specific peptidase 2): biochemical pActivity 4.9
